GO term: phosphatidylinositol phosphate 5-phosphatase activity
Species: Arabidopsis thaliana
Database: Gene Ontology annotations
Description: Catalysis of the removal of the 5-phosphate group of a phosphatidylinositol phosphate.
Identifier: GO:0034595
Synonyms: phosphoinositide 5-phosphatase activity; polyphosphoinositol lipid 5-phosphatase activity
Parent terms: is a phosphatidylinositol phosphate phosphatase activity
Child terms with annotated genes: phosphatidylinositol-4,5-bisphosphate 5-phosphatase activity (15); phosphatidylinositol-3,4,5-trisphosphate 5-phosphatase activity (13); phosphatidylinositol-3,5-bisphosphate 5-phosphatase activity (6)
Aspect: molecular function
Evidence codes: IDA direct assay

Genes annotated directly (1):
- AT2G01900 (DNAse I-like superfamily protein): enables, IDA PMID:23658066

Further genes annotated to more specific terms (19):
5PTASE11, 5PTase12, 5PTASE13, 5PTase14, AT1G17340, AT1G71710, AT2G37440, AT3G14205, AT3G43220, AT3G63240, AT5G04980, AT5G20840, ATSAC1, BST1, CVL1, CVP2, FRA3, IP5PI, IP5PII
